Gene set: PMC4196925-pone.0109760.s005.xlsx-Supp Table 1 Genes In Immune mo-MEF2A Mod MEF2A
Species: Homo sapiens
Database: Enrichr library Rummagene transcription factors
Study: PMC4196925
Set type: gene sets mined from supplementary tables of open-access papers
Resource: https://rummagene.com/

Genes (81):
KLHL12 SLC49A4 BAIAP2L1 UBA3 MYO10 LYPLA1 DDIAS PGM2 CDC40 KCNE1 SPPL2A CSGALNACT2 CPNE3 OSBPL9 CD55 MCTP1 TMEM165 FGD4 ASPH FIG4 FOXN2 CARD6 TBC1D8 LRRFIP2 PGGT1B
MTF1 PDGFC CR1 DPY19L3 SNX3 IRAK3 CDC42EP3 JAK2 DNAJC13 DACH1 TLR5 ACSL4 F5 ELL2 MOB1A XRN2 UBE2J1 FAM151B SLC9D1 GNS CERT1 AMPD3 SLC25A40 MTPN HGF
CR1L KLHL8 RAD23B GABRR2 DSE TUBGCP3 EPS15 AGFG1 ADAM17 MEF2A DSC2 FAR1 PHKA2 ATP11A SLC8A1 EXOC6 PIK3AP1 NAIP PAPSS1 ETS2 SAMSN1 AP3B1 GALNT7 PXK MAML3
MAPK14 BNIP2 WSB1 ATP6V1C1 BCL2L11 ZNF106
